Set: flavin adenine dinucleotide binding
Species: Homo sapiens
Database: Harmonizome dataset GO Molecular Function Annotations 2025
Description: Interacting selectively and non-covalently with FAD, flavin-adenine dinucleotide, the coenzyme or the prosthetic group of various flavoprotein oxidoreductase enzymes, in either the oxidized form, FAD, or the reduced form, FADH2. (Gene Ontology, GO_0050660)
Link: http://amigo.geneontology.org/amigo/term/GO:0050660
Set type: molecular function
Association: gene-molecular function associations from curated gene annotations
Measurement: association by literature curation

Genes (59):
AOX1 QSOX1 DDO HACL2 CYB5R2 ACADL MTO1 XDH NANOS3 MAOA STEAP4 MICAL3 MTRR DAO NOX4 PPOX MMACHC KDM1B NOX5 NANOS2 STEAP3 CYB5R3 TXNRD1 MAOB GFER
ACADVL AIFM1 KMO VDAC2 ETFDH AGPS SQLE DPYD CRY2 NANOS1 PRODH2 CYB5R1 SDHA MICAL2 ACOX3 LDHD GSR PRODH ACOX2 FOXRED2 NDOR1 AIFM2 ETFA CYBB ACOX1
MICAL1 SQOR MTHFR GCDH CRY1 KDM1A ACOXL PCYOX1 NQO2
